Transcription factor: TBP (TATA-box binding protein)
Species: Homo sapiens
Database: ChEA3 tissue library, muscle
Content: genes co-expressed with the factor in samples of this tissue

Co-expressed genes (300):
ACP1, NOL7, METTL5, SSBP1, PSMA5, TOMM5, SS18L2, DPY30, RPP21, GGCT, SF3B6, SNRPE, COIL, BNIP1, RPL34, RP11-302B13.1, RNF113A, TMEM216, RPL21P11, RPS23, SNW1, DYNLT1, EXOSC1, DGUOK, CKLF,
CIRSR, RPS19, BRIX1, EEF1E1, CCDC59, AK6, RPL37P6, RP11-796G6.1, RPL12P8, SEM1, CTD-2090I13.3, RPL21P111, RBIS, RPS3AP49, CCDC174, RPL23AP57, ANAPC10, RPL3P7, RP4-706A16.3, TRMT112, RP11-555K12.1, RP11-392P7.1, RBM34, RPS14, SC22CB-1E7.1,
AC090602.2, CWC27, TRAPPC2B, THYN1, RPL35A, RPSAP29, RPL26L1, RPS13, RPS27A, RPL31P11, RP1-102E24.1, RP11-7D5.2, PSMA2, TMEM60, LSM3, RPL12P15, RPS3AP25, RPS18, RP11-706O15.8, POLR2H, METTL18, ZCCHC17, SNRPB2, TGDS, RPL12P12,
MAGOHB, RPL31, ALG5, RP11-561B11.1, RP11-318K12.3, RP11-114H7.1, RPL7P61, RPL12P17, RPS4XP22, MAGOH, LSM5, SRP19, MBIP, FTLP2, FRG1, KRTCAP2, RPS3AP5, AC111155.1, RPL23AP75, MED31, RPS12, PFDN4, RP11-8J23.1, NR2C2AP, RP11-416L21.1,
SPCS2, RPL7AP11, RPS18P12, TIMM9, RPL35AP33, RP11-330L19.2, RPL36, IQCB1, RPS18P9, RPS27AP3, RP11-405L18.4, RP11-624L12.1, RPP38, PSMG2, RP11-314A20.1, NOP10, COMMD6, RPL15P2, RP11-112J1.1, RPS15A, TEX30, RP11-572P18.1, ENY2, RPL34P27, AP000797.1,
MRPL13, RPL34P31, CTD-2287O16.1, PPIL3, MED10, EXOSC8, RP11-25I15.1, NGDN, LSM8, RP11-36C20.1, CTD-2014B16.2, RPLP1, RP11-100N21.1, RPS27P23, AC016739.2, POC5, RPL36AL, RPL31P49, NACA3P, RPL21P112, SNRPD2, RPS15AP12, RPL17P51, TAF12, SNRPFP1,
NRBF2, RP11-235D19.2, PDCD10, RPS3P6, RP11-151F5.2, RPL18AP3, RP1-181J22.1, RP11-778D9.4, HAUS1, TMA16, PTRH2, SEC61G, RPL21P10, RP11-267J23.1, PIERCE2, POLR2K, AC004453.8, RP11-347C18.1, RPL3P1, RPLP0P6, CDK7, TMEM18, IFT25, TXN, TBCA,
CFAP36, RP1-292B18.1, RPL21P131, RPL12P33, AL592183.1, RPL34P1, SFR1, RP11-592N21.1, RPL31P7, AC092798.2, RPL21P4, RPL34P6, RPL21P7, GLRX2, CFDP1, RPL21P104, RP11-496H15.2, RPL6P27, RP11-34P1.2, CTD-3236F5.1, RPS4XP4, RPF2, TMEM35B, RPL3P4, RPL7P24,
RPL36AP40, RP11-346C16.4, RPL12P13, RP11-289K10.1, RPL34P34, PSMA3, RP4-612B18.1, RP3-423B22.5, RPS3AP44, AC093698.1, AC006386.1, AC012005.1, RPL31P1, RPL19P21, RPL21P126, RP11-247I13.3, RP11-77G22.2, BTF3L4P2, RPS7P10, RP11-133K1.1, DAD1, AC002075.4, RP11-244J10.1, EAPP, FTLP3,
ZNF830, LY96, DUSP11, RPL3P3, RP1-199H16.6, RPS3AP47, RP11-203F10.6, PPIH, RP11-524O24.2, FRG1JP, RPS18P6, RP11-302I18.1, AC092155.1, RP11-30K9.1, DCTN6, RPL18AP16, RP11-570G20.1, RPL17P33, RP11-85G20.1, RPL7P58, ZNF670, RP11-466F5.9, RP11-389O22.4, AC009414.1, AC006445.7,
CTB-47B11.1, YAE1, RPL17P22, RPL12P10, RPL41, RP11-560I19.2, RP4-612B15.2, SNRPF, RP11-466F5.3, RPL21P75, CTD-3193K9.1, CASP6, CTB-63M22.1, RPS27, RP11-10G12.1, RPL31P3, CTB-1048E9.7, RP11-330L19.1, RPS19P3, RP11-832N8.1, SUMO1, RP11-296O14.1, RPL21P18, RPLP1P11, TAF9,
MRPS21, RP11-277B15.1, BUD31, CTD-3035D6.1, RP11-214O14.1, RAE1, RP11-85G20.2, AC144530.1, NIFK, RPL21P120, PIN4, RP11-118F2.2, RPS12P23, RP4-796I17.5, RP11-458F8.3, AC008753.3, RPL32, RP11-692N5.2, RP11-179H18.5, RPL7P12, RP11-16F15.2, RP11-452N17.1, PSMC1P5, RP11-546B8.5, RP11-157G21.2
